# antigen processing and presentation of peptide antigen via MHC class II

Organism: Caenorhabditis elegans
Source: Gene Ontology annotations
Aspect: biological process
Evidence codes: IBA biological aspect of ancestor

The process in which an antigen-presenting cell expresses a peptide antigen on its cell surface in association with an MHC class II protein complex. The peptide antigen is typically, but not always, processed from a whole protein.

Genes annotated directly (2):
- marc-4 (RING-CH-type domain-containing protein): involved in, IBA
- marc-5 (RING-CH-type domain-containing protein): involved in, IBA

Identifier: GO:0002495
Synonyms: peptide antigen processing and presentation via MHC class II
Parent terms: is a antigen processing and presentation of peptide or polysaccharide antigen via MHC class II; is a antigen processing and presentation of peptide antigen
